Organism: Homo sapiens
Source: Gene Ontology annotations
Aspect: molecular function
Evidence codes: EXP inferred from experiment; IBA biological aspect of ancestor; IDA direct assay; IEA electronic annotation; TAS traceable author statement

Genes annotated directly (1):
- SRM: enables, EXP PMID:17585781; IDA PMID:17585781; TAS PMID:2069720; IEA; 1 more

GO term: spermidine synthase activity
Catalysis of the reaction: S-adenosylmethioninamine + putrescine = 5'-methylthioadenosine + spermidine.
Identifier: GO:0004766
Parent terms: is a transferase activity, transferring alkyl or aryl (other than methyl) groups
